GO term: response to phenylpropanoid
Species: Arabidopsis thaliana
Database: Gene Ontology annotations
Description: Any process that results in a change in state or activity of a cell or organism (in terms of movement, secretion, enzyme production, gene expression, etc.) as the result of a phenylpropanoid stimulus. The process begins with detection of the stimulus and ends with a change in state or activity or the cell or organism. A phenylpropanoid is any of secondary metabolites with structures based on a phenylpropane skeleton. The class includes phenylpropanoid esters, flavonoids, anthocyanins, coumarins and many small phenolic molecules. Phenylpropanoids are also precursors of lignin.
Identifier: GO:0080184
Parent terms: is a response to chemical
Aspect: biological process
Evidence codes: IEP expression pattern

Genes annotated directly (1):
- MLP328 (MLP-like protein 328): acts upstream of or within, IEP PMID:21298397
